COUP direct repeat 1
Homo sapiens, Harmonizome dataset MotifMap Predicted Transcription Factor Targets

Set type: transcription factor
Association: target gene-transcription factor associations predicted using known transcription factor binding site motifs
Measurement: association by computational motif search

Genes (148):
- ACACB (acetyl-CoA carboxylase beta)
- ACBD4 (acyl-CoA binding domain containing 4)
- ACP4 (acid phosphatase 4)
- ACTN1 (actinin alpha 1)
- ADAMTS19 (ADAM metallopeptidase with thrombospondin type 1 motif 19)
- AGPS (alkylglycerone phosphate synthase)
- ANKRD13B (ankyrin repeat domain 13B)
- APBA3 (amyloid beta precursor protein binding family A member 3)
- APOC3 (apolipoprotein C3)
- APOM (apolipoprotein M)
- ARHGAP45 (Rho GTPase activating protein 45)
- ATF7IP (activating transcription factor 7 interacting protein)
- ATOSB (atos homolog B)
- ATXN2L (ataxin 2 like)
- BANF2 (BANF family member 2)
- BCAM (basal cell adhesion molecule (Lutheran blood group))
- BMP8A (bone morphogenetic protein 8a)
- BRPF3 (bromodomain and PHD finger containing 3)
- C19orf73 (chromosome 19 open reading frame 73)
- CCDC102A (coiled-coil domain containing 102A)
- CCDC88B (coiled-coil and HOOK domain protein 88B)
- CCT7 (chaperonin containing TCP1 subunit 7)
- CDH11 (cadherin 11)
- CEMP1 (cementum protein 1)
- CFB (complement factor B)
- CHD3 (chromodomain helicase DNA binding protein 3)
- CIMAP1B (ciliary microtubule associated protein 1B)
- CITED2 (Cbp/p300 interacting transactivator with ED-rich tail 2)
- CNGA1 (cyclic nucleotide gated channel subunit alpha 1)
- COQ8B (coenzyme Q8B)
- CORO1A (coronin 1A)
- CSF1R (colony stimulating factor 1 receptor)
- DAB1 (DAB adaptor protein 1)
- DCAF5 (DDB1 and CUL4 associated factor 5)
- DDX41 (DEAD-box helicase 41)
- DNAI1 (dynein axonemal intermediate chain 1)
- DNASE1L2 (deoxyribonuclease 1 like 2)
- EFNB3 (ephrin B3)
- EML2 (EMAP like 2)
- EPHB6 (EPH receptor B6)
- ESRRA (estrogen related receptor alpha)
- ETFDH (electron transfer flavoprotein dehydrogenase)
- FAM170A (family with sequence similarity 170 member A)
- FCN3 (ficolin 3)
- FDX2 (ferredoxin 2)
- FGF14-AS2 (FGF14 antisense RNA 2)
- FOXK1 (forkhead box K1)
- FOXS1 (forkhead box S1)
- FUS (FUS DNA/RNA binding protein)
- GBF1 (golgi brefeldin A resistant guanine nucleotide exchange factor 1)
- GIGYF2 (GRB10 interacting GYF protein 2)
- GOLGA4 (golgin A4)
- HOXD3 (homeobox D3)
- HSD17B8 (hydroxysteroid 17-beta dehydrogenase 8)
- IL2RG (interleukin 2 receptor subunit gamma)
- ILF3 (interleukin enhancer binding factor 3)
- INPPL1 (inositol polyphosphate phosphatase like 1)
- INTS3 (integrator complex subunit 3)
- KALRN (kalirin RhoGEF kinase)
- KHDC4 (KH domain containing 4, pre-mRNA splicing factor)
- KMT5A (lysine methyltransferase 5A)
- L1CAM (L1 cell adhesion molecule)
- LASP1 (LIM and SH3 protein 1)
- LAT (linker for activation of T cells)
- LEFTY1 (left-right determination factor 1)
- LEFTY2 (left-right determination factor 2)
- LGALS2 (galectin 2)
- LLGL1 (LLGL scribble cell polarity complex component 1)
- LRP1 (LDL receptor related protein 1)
- LTBP4 (latent transforming growth factor beta binding protein 4)
- LTBR (lymphotoxin beta receptor)
- MAN2A2 (mannosidase alpha class 2A member 2)
- MAP4K2 (mitogen-activated protein kinase kinase kinase kinase 2)
- MDK (midkine)
- MIR3193 (microRNA 3193)
- MIR4432 (microRNA 4432)
- MIR4664 (microRNA 4664)
- MIR5193 (microRNA 5193)
- MRPL4 (mitochondrial ribosomal protein L4)
- MTUS2 (microtubule associated scaffold protein 2)
- MYO1C (myosin IC)
- NFKBID (NFKB inhibitor delta)
- NOL7 (nucleolar protein 7)
- NOP2 (NOP2 nucleolar protein)
- NR2E1 (nuclear receptor subfamily 2 group E member 1)
- NR2F2 (nuclear receptor subfamily 2 group F member 2)
- NR4A2 (nuclear receptor subfamily 4 group A member 2)
- NTRK3-AS1 (NTRK3 antisense RNA 1)
- PAK4 (p21 (RAC1) activated kinase 4)
- PAPLN (papilin, proteoglycan like sulfated glycoprotein)
- PAX7 (paired box 7)
- PCDH1 (protocadherin 1)
- PCNX3 (pecanex 3)
- PDE4A (phosphodiesterase 4A)
- PDLIM2 (PDZ and LIM domain 2)
- PHACTR2 (phosphatase and actin regulator 2)
- PISRT1 (PISRT1 lncRNA)
- PITX2 (paired like homeodomain 2)
- PLPPR1 (phospholipid phosphatase related 1)
- PLPPR2 (phospholipid phosphatase related 2)
- POU5F1 (POU class 5 homeobox 1)
- PPM1G (protein phosphatase, Mg2+/Mn2+ dependent 1G)
- PRDM16 (PR/SET domain 16)
- PRKCD (protein kinase C delta)
- PRR7 (proline rich 7, synaptic)
- PSD4 (pleckstrin and Sec7 domain containing 4)
- PSMB10 (proteasome 20S subunit beta 10)
- RAB11FIP4 (RAB11 family interacting protein 4)
- RBMX (RNA binding motif protein X-linked)
- RBP4 (retinol binding protein 4)
- RELT (RELT TNF receptor)
- REST (RE1 silencing transcription factor)
- RREB1 (ras responsive element binding protein 1)
- RTP3 (receptor transporter protein 3)
- RXRB (retinoid X receptor beta)
- RYR1 (ryanodine receptor 1)
- SEC24C (SEC24 homolog C, COPII component)
- SEPTIN1 (septin 1)
- SHFL (shiftless antiviral inhibitor of ribosomal frameshifting)
- SIRT2 (sirtuin 2)
- SKIC2 (SKI2 subunit of superkiller complex)
- SLC25A25 (solute carrier family 25 member 25)
- SMYD5 (SMYD family member 5)
- SNORA37 (small nucleolar RNA, H/ACA box 37)
- SNRPA (small nuclear ribonucleoprotein polypeptide A)
- SPEG (striated muscle enriched protein kinase)
- STK11 (serine/threonine kinase 11)
- STK32B (serine/threonine kinase 32B)
- SYNGR4 (synaptogyrin 4)
- SYT14 (synaptotagmin 14)
- TAOK2 (TAO kinase 2)
- TBC1D22A (TBC1 domain family member 22A)
- TNNC1 (troponin C1, slow skeletal and cardiac type)
- TPM2 (tropomyosin 2)
- TRIP10 (thyroid hormone receptor interactor 10)
- TSSK4 (testis specific serine kinase 4)
- TUBB4B (tubulin beta 4B class IVb)
- TYK2 (tyrosine kinase 2)
- UNC5B-AS1 (UNC5B antisense RNA 1)
- URM1 (ubiquitin related modifier 1)
- USP37 (ubiquitin specific peptidase 37)
- VARS1 (valyl-tRNA synthetase 1)
- WDR7 (WD repeat domain 7)
- XKR7 (XK related 7)
- YPEL3 (yippee like 3)
- ZBTB40 (zinc finger and BTB domain containing 40)
- ZNF536 (zinc finger protein 536)
- ZYX (zyxin)
